HIC1 (HIC ZBTB transcriptional repressor 1) (part 1 of 2)
Homo sapiens, TFLink, small- and large-scale evidence

Targets (3858):
AARS2, AARSD1, ABCA2, ABCA7, ABCB10, ABCB4, ABCB9, ABCC10, ABCC11, ABCC3, ABCG2, ABHD1, ABHD10, ABHD11, ABHD12, ABHD15, ABHD17A, ABHD17C, ABHD2, ABHD3, ABHD5, ABHD6, ABHD8, ABI3, ABL1,
ABLIM1, ABRAXAS2, ABTB2, ACAA2, ACACA, ACADVL, ACAP1, ACBD4, ACBD7, ACD, ACHE, ACKR3, ACOT11, ACOT7, ACOX3, ACOXL, ACP1, ACSL1, ACSL4, ACSL5, ACTA2, ACTN1, ACTR3C, ACTR6, ACVR1,
ACVR1C, ACY1, ADA2, ADAM10, ADAM15, ADAM22, ADAMTS1, ADAMTS14, ADAMTSL4, ADAP1, ADAR, ADARB2, ADAT2, ADCK2, ADCY3, ADCY7, ADGRB2, ADGRF2P, ADGRF3, ADGRG1, ADGRG5, ADGRG6, ADK, ADNP, ADORA2A,
ADPGK, ADPRH, ADPRM, ADSS2, ADTRP, AEBP2, AFF1, AFF3, AFTPH, AGA, AGAP2, AGAP3, AGBL2, AGFG2, AGPAT2, AGPAT3, AHCYL2, AHNAK, AHR, AHSA2P, AHSP, AIDA, AIF1L, AIG1, AIM2,
AK5, AK7, AKAP13, AKAP17A, AKAP5, AKAP7, AKAP8L, AKAP9, AKIRIN2, AKNA, AKT1, AKT2, AKT3, AKTIP, ALAS1, ALCAM, ALDH1A2, ALDH3A2, ALDOA, ALG3, ALG5, ALKBH5, ALOX12B, ALPK2, ALS2CL,
ALYREF, AMDHD1, AMER1, AMH, AMMECR1L, AMOT, AMPD2, AMPD3, AMZ2, ANAPC11, ANGPTL4, ANK3, ANKAR, ANKIB1, ANKLE1, ANKRD10, ANKRD11, ANKRD12, ANKRD13B, ANKRD13C, ANKRD13C-DT, ANKRD13D, ANKRD18B, ANKRD27, ANKRD28,
ANKRD33B, ANKRD36, ANKRD36B, ANKRD44, ANKRD46, ANKRD53, ANKS1B, ANKS6, ANKZF1, ANP32B, ANTKMT, ANTXR2, ANXA11, ANXA2R, ANXA5, ANXA6, AOAH, AOPEP, AP1B1, AP1G1, AP1S2, AP3B2, AP3D1, AP3M2, AP5B1,
APBA2, APBB1, APBB1IP, APC, APEX1, APLF, APLP2, APOBEC3B, APOBEC3H, APOBR, APOL3, APOLD1, APPL1, APPL2, APRT, APTX, ARAP1, ARAP2, ARB2A, ARF1, ARFGAP2, ARFGAP3, ARFIP1, ARG2, ARHGAP1,
ARHGAP10, ARHGAP11B, ARHGAP18, ARHGAP20, ARHGAP21, ARHGAP24, ARHGAP25, ARHGAP26, ARHGAP27, ARHGAP30, ARHGAP31, ARHGAP32, ARHGAP4, ARHGAP45, ARHGAP5, ARHGAP9, ARHGEF1, ARHGEF11, ARHGEF2, ARHGEF37, ARHGEF39, ARHGEF4, ARHGEF7, ARID1A, ARID2,
ARID3B, ARID4A, ARID5A, ARID5B, ARL4A, ARL5B, ARL6, ARL6IP5, ARL8B, ARPP19, ARPP21, ARRB1, ARRDC2, ARRDC3, ARSB, ARSG, ARSL, ARV1, ARVCF, ASAH1, ASAP1, ASB3, ASF1B, ASH2L, ASIC1,
ASNS, ASPHD1, ASPSCR1, ASXL2, ATAD1, ATF3, ATF5, ATG10, ATG16L2, ATG9A, ATG9B, ATOSA, ATP10A, ATP10D, ATP11A, ATP12A, ATP13A3, ATP13A4, ATP1B1, ATP2A2, ATP2A3, ATP2B4, ATP2C1, ATP5F1D, ATP6V0E2,
ATP6V1E2, ATP7A, ATP7B, ATP8A1, ATP8B2, ATP8B3, ATP8B4, ATP9B, ATXN1, ATXN2L, ATXN7, ATXN7L1, ATXN7L2, ATXN7L3, AUTS2, AVPI1, AVPR1B, AXL, AZI2, B3GALNT2, B3GALT4, B3GAT3, B4GALNT2, B4GALT2, B4GALT4,
B4GALT6, BABAM2, BACE1, BACH1, BACH2, BAG1, BAG6, BANK1, BANP, BARX1, BAZ2A, BBC3, BBX, BCAR1, BCAR3, BCAS4, BCAT1, BCCIP, BCDIN3D, BCKDHA, BCKDK, BCL10, BCL2, BCL2A1, BCL2L1,
BCL2L11, BCL2L12, BCL2L13, BCL3, BCL6, BCL6B, BCL7B, BCL9L, BCLAF1, BCOR, BCR, BDH1, BEGAIN, BEND6, BEST1, BET1L, BFSP2, BHLHE40, BICDL1, BID, BIN1, BIN2, BIRC2, BIRC3, BIRC5,
BLCAP, BLTP3B, BMAL2, BMF, BMP2K, BMP8B, BORCS5, BPHL, BPTF, BRCA2, BRD2, BRF1, BRI3, BRI3BP, BROX, BRPF3, BRWD1, BSCL2, BSG, BST2, BTBD1, BTBD19, BTBD3, BTBD8, BTRC,
BYSL, C11orf21, C11orf24, C11orf68, C11orf71, C11orf86, C12orf42, C12orf60, C12orf76, C14orf93, C15orf62, C16orf54, C16orf86, C16orf95, C18orf32, C19orf38, C1orf174, C1orf216, C1orf56, C1QL3, C1QTNF6, C1RL, C21orf91, C2CD4A, C2orf15,
C2orf92, C3orf18, C3orf80, C3orf86P, C4orf36, C5AR2, C5orf34, C5orf63, C6orf120, C6orf62, C7orf25, C7orf57, C8orf58, C9orf72, CA2, CA5B, CAAP1, CAB39L, CABIN1, CACFD1, CACHD1, CACNA1A, CACNA1C, CACNA1F, CACNA1G,
CACNA2D4, CACNB2, CACNB3, CACUL1, CALCOCO2, CALM1, CALM2, CALM3, CAMK1D, CAMK2D, CAMTA1, CAMTA2, CANX, CAPG, CAPN14, CAPN7, CAPRIN2, CARD19, CARD8, CARHSP1, CARINH, CARMIL1, CARMIL3, CARNMT1, CARS2,
CASK, CASKIN2, CASP2, CASP6, CASP7, CASP8, CASP9, CAST, CASTOR3P, CAT, CATSPER1, CATSPERG, CAV1, CAVIN3, CBARP, CBFA2T3, CBL, CBLL1, CBLN3, CBR3, CBX3, CBX6, CCDC102A, CCDC106, CCDC107,
CCDC12, CCDC121, CCDC122, CCDC134, CCDC169, CCDC186, CCDC38, CCDC6, CCDC62, CCDC70, CCDC71L, CCDC74A, CCDC74B, CCDC82, CCDC88B, CCDC88C, CCDC91, CCDC93, CCL22, CCL28, CCN1, CCNB1, CCND1, CCND3, CCNG2,
CCNI, CCNI2, CCNJL, CCNK, CCNL1, CCNO, CCNYL1, CCP110, CCR2, CCR4, CCR5, CCR6, CCR7, CCSER2, CCT3, CD101, CD109, CD151, CD164, CD200R1L, CD22, CD247, CD248, CD27, CD274,
CD28, CD37, CD4, CD44, CD47, CD5, CD52, CD53, CD58, CD59, CD63, CD70, CD72, CD79A, CD81, CD82, CD83, CD9, CD96, CDC14A, CDC25C, CDC34, CDC37, CDC37L1, CDC42,
CDC42EP3, CDC42EP4, CDC42SE2, CDC73, CDCA7L, CDH1, CDHR2, CDHR3, CDK13, CDKL1, CDKN1A, CDKN1B, CDKN2A, CDKN2AIP, CDKN2C, CDV3, CDYL, CEACAM21, CEBPZ, CECR2, CENPF, CENPM, CENPT, CENPU, CEP104,
CEP112, CEP128, CEP135, CEP152, CEP170, CEP290, CEP350, CEP41, CEP57, CEP57L1, CEP70, CEP85L, CERK, CERS6, CFAP157, CFAP20, CFAP263, CFAP52, CFAP54, CFAP58, CFAP73, CFAP74, CFAP99, CFDP1, CFLAR,
CGGBP1, CHAC1, CHAMP1, CHCHD10, CHCT1, CHD1, CHD2, CHD3, CHD4, CHD7, CHD9, CHI3L2, CHIT1, CHKA, CHMP2B, CHMP3, CHMP7, CHN2, CHORDC1, CHRAC1, CHRNA5, CHRNE, CHST11, CHST15, CHST2,
CHST7, CHSY3, CHURC1, CHURC1-FNTB, CIB1, CIC, CIDEB, CIITA, CILK1, CIMAP1B, CINP, CIP2A, CIPC, CIRBP, CISD1, CISH, CITED2, CITED4, CKLF, CKLF-CMTM1, CKS2, CLCF1, CLCN2, CLCN3, CLDN6,
CLDND1, CLDND2, CLEC2D, CLIC1, CLIC3, CLIC4, CLIC5, CLK3, CLN3, CLN5, CLN6, CLN8, CLP1, CLPX, CLSTN3, CLU, CLUH, CLUL1, CLYBL, CMPK2, CMTM3, CMTM7, CMTM8, CNGA1, CNNM1,
CNNM4, CNOT10, CNOT6L, CNP, CNPPD1, CNR2, CNTLN, COA1, COG3, COG6, COL18A1, COL27A1, COL7A1, COL9A2, COMMD1, COMMD3, COMMD6, COMT, COMTD1, COPS5, COPZ2, COQ2, COQ8A, COQ8B, CORIN,
CORO1A, CORO1B, CORO1C, CORO7, COX11, COX14, COX15, COX19, COX5A, COX6A1, CPD, CPEB4, CPLX1, CPM, CPNE2, CPNE5, CPNE7, CPPED1, CPQ, CPSF3, CPT1A, CPVL, CPXM1, CRACDL, CRAT,
CRCP, CREB1, CREB3L1, CREBRF, CRELD1, CREM, CRIP1, CRK, CRKL, CRLS1, CROT, CRTAP, CRY2, CRYBG1, CRYL1, CSAD, CSE1L, CSF1R, CSF2, CSGALNACT1, CSGALNACT2, CSK, CSNK1D, CSNK1E, CSNK1G2,
CSNK2B, CSPP1, CSRNP1, CSRP1, CSRP2, CST7, CTBP1, CTDP1, CTDSP1, CTDSP2, CTDSPL2, CTLA4, CTNNA1, CTNNB1, CTSA, CTSB, CTSC, CTSD, CTSW, CTTN, CTU1, CUEDC1, CUL1, CUL4B, CUL7,
CUTA, CXCL2, CXCR3, CXCR4, CXCR5, CXCR6, CYB561A3, CYBA, CYBC1, CYCS, CYFIP2, CYGB, CYP1A1, CYP1B1, CYP20A1, CYP26A1, CYP27B1, CYP2E1, CYP2R1, CYP51A1, CYREN, CYRIB, CYTH1, CYTH4, CYTIP,
CYTL1, CZIB, DAB1, DAB2IP, DACT1, DALRD3, DAPK1, DAPP1, DAZAP1, DBNDD2, DCAF11, DCAF12, DCAF17, DCAF8, DCK, DCLRE1C, DCPH1, DCTD, DCUN1D2, DDB2, DDHD2, DDIAS, DDIT4, DDR1, DDX18,
DDX19B, DDX24, DDX50, DDX59, DDX60, DDX60L, DEAF1, DEDD2, DEGS1, DEGS2, DENND1B, DENND2B, DENND2D, DENND4A, DENND4B, DENND5B, DEPP1, DERA, DERL1, DET1, DFFB, DGKA, DGKD, DGKG, DGKH,
DGKZ, DGLUCY, DHCR24, DHFR, DHODH, DHRS12, DHRS4, DHRS4L2, DHRS9, DHTKD1, DHX30, DIAPH1, DIXDC1, DLC1, DLEU1, DLG4, DLG5, DLGAP3, DLGAP5, DLX4, DMRT2, DMTN, DNAAF10, DNAH14, DNAH2,
DNAI3, DNAJB12, DNAJB2, DNAJB5, DNAJB6, DNAJC1, DNAJC10, DNAJC18, DNAJC19, DNAJC27, DNAJC6, DNASE1, DNASE1L3, DNASE2, DNM1, DNM1L, DNM2, DNM3, DNMT1, DNPEP, DOCK10, DOCK2, DOCK5, DOHH, DOK1,
DOK2, DPAGT1, DPF1, DPP3, DPP4, DPY19L1, DR1, DRAM1, DRAP1, DRC3, DRD1, DSCAML1, DSCC1, DSE, DST, DSTYK, DTNA, DTNB, DTWD2, DTX1, DUSP11, DUSP14, DUSP16, DUSP2, DUSP22,
DUSP28, DUSP4, DUSP6, DYDC1, DYDC2, DYNC2I1, DYNLT1, DYNLT3, DYNLT4, DYRK1A, DYRK2, DZIP3, E2F1, E2F3, E2F7, EBAG9, EBI3, EBP, EBPL, ECE1, ECE2, ECH1, ECHS1, ECI1, EDEM1,
EDRF1, EEF1A1, EEF1AKMT4, EEF1AKMT4-ECE2, EEF1D, EEF1G, EEIG1, EEPD1, EFCAB11, EFCAB5, EFCC1, EFEMP2, EFHB, EFHC1, EFNA5, EFNB1, EFR3B, EGLN2, EGLN3, EGR1, EHBP1L1, EHD1, EHD2, EHD3, EHD4,
EHHADH, EIF1, EIF2AK1, EIF2AK2, EIF2AK4, EIF3H, EIF3J, EIF4A1, EIF4A2, EIF4B, EIF4E, EIF4E3, EIF4ENIF1, EIF5A2, ELF4, ELFN2, ELK1, ELK3, ELK4, ELL3, ELMO1, ELMO2, ELOVL1, EMB, EMC3,
EMC9, EMD, EMILIN2, EML2, EML3, EMP1, ENC1, ENDOD1, ENKD1, ENKUR, ENO1, ENO3, ENOPH1, ENPP4, ENTPD6, ENTPD7, ENTR1, EPB41, EPB41L1, EPB41L3, EPB41L4B, EPC1, EPDR1, EPHA1, EPHA2,
EPHB6, EPM2A, EPN1, EPN3, EPOP, EPPK1, EPS8, EPS8L2, EPSTI1, ERAP1, ERAP2, ERBB2, ERCC1, ERCC6, ERCC6L2, ERF, ERGIC1, ERI2, ERICH6, ERLIN2, ERMAP, ESPN, ESR2, ESYT1, ETF1,
ETFDH, ETS2, ETV3, ETV6, ETV7, EVA1A, EVA1C, EVL, EXOC6, EXOSC1, EXOSC3, EXOSC4, EXOSC5, EXOSC8, EXTL2, EZH2, EZR, F2RL3, F3, FAABTP, FAAP20, FABP5, FADS1, FADS2, FAHD2B,
FAIM2, FAM107B, FAM110A, FAM111A, FAM111B, FAM117B, FAM131C, FAM133A, FAM13A, FAM151B, FAM162A, FAM167A, FAM174B, FAM174C, FAM177A1, FAM178B, FAM20A, FAM234A, FAM241A, FAM3C, FAM47E, FAM50B, FAM53C, FAM76B, FAM78A,
FAM81A, FAM86B1, FAN1, FANCA, FANCC, FAR2, FAS, FASTK, FASTKD3, FAU, FBF1, FBLN7, FBP1, FBXL14, FBXL17, FBXL5, FBXL8, FBXO10, FBXO15, FBXO22, FBXO24, FBXO31, FBXO32, FBXO4, FBXO42,
FBXO7, FBXO9, FBXW11, FCHO1, FCHO2, FCHSD2, FCMR, FCRLB, FDFT1, FDX2, FEM1B, FERMT3, FGD6, FGF9, FGFBP2, FGFR4, FGGY, FHIP1A, FHIT, FHL2, FIGNL1, FIS1, FKBP10, FKBP14, FKBP15,
FKBP1A, FKBP2, FKBP5, FKBPL, FLI1, FLII, FLNA, FLOT1, FLYWCH2, FMN1, FMNL1, FNBP1L, FNDC11, FNDC3A, FNTA, FOCAD, FOSL1, FOSL2, FOXA1, FOXD1, FOXJ1, FOXJ3, FOXK1, FOXK2, FOXN2,
FOXN3, FOXO1, FOXP1, FOXP3, FPGT, FRAT1, FRAT2, FRMD4A, FRMD4B, FRMD5, FRMD6, FRS2, FST, FSTL3, FTCD, FUS, FUT8, FUZ, FXR1, FXYD2, FYN, FYRD1, FZD1, FZD5, FZD6,
G0S2, G3BP2, GAA, GABARAPL1, GABPB1, GAD1, GAD2, GADD45A, GADD45B, GALE, GALNT10, GALNT14, GALNT18, GALNT2, GALNT3, GALNT5, GALNT6, GALT, GANC, GAPDH, GARNL3, GAS1, GAS2L1, GATA3, GATAD2A,
GATAD2B, GBA2, GCA, GCLM, GCN1, GCNT1, GCSAM, GCSAML, GDAP1, GDPD5, GDPGP1, GEM, GEN1, GET4, GFI1, GFI1B, GFOD1, GGA1, GGA3, GGT1, GHR, GIMAP1, GIMAP1-GIMAP5, GIMAP5, GIT1,
GIT2, GJA3, GK, GLB1L3, GLI3, GLRX2, GLRX5, GLS, GLUD1, GLUL, GLYCTK, GMEB2, GMFB, GMPR, GNA13, GNA14, GNA15, GNAI1, GNAI2, GNAI3, GNAQ, GNAS, GNAZ, GNB5, GNG10,
GNG12, GNG2, GNG5, GNGT2, GNL1, GNLY, GNPAT, GNPNAT1, GNPTAB, GOLGA8B, GOLIM4, GOLPH3, GON4L, GORAB, GOT1, GPAA1, GPAT3, GPBP1L1, GPC1, GPC5, GPD1L, GPHN, GPI, GPN1, GPNMB,
GPR132, GPR157, GPR160, GPR161, GPR176, GPR35, GPR37, GPR55, GPR68, GPRC5A, GPRC5C, GPT2, GRAMD1B, GRAMD4, GRB7, GRHL1, GRIFIN, GRINA, GRK2, GRK6, GRPEL1, GRSF1, GSAP, GSDMA, GSDMB,
GSDMD, GSDME, GSE1, GSR, GSTK1, GSTO1, GTF2A1, GTF2E2, GTF2F2, GTPBP3, GTPBP4, GUSB, GVQW3, GXYLT1, GYG1, GYPC, GZF1, GZMB, GZMH, H1-1, H2AC4, H2AC6, H2BC4, H4C1, H6PD,
HACD1, HACD2, HACD3, HACE1, HAGHL, HAPSTR1, HAUS3, HAUS6, HAVCR2, HBP1, HCST, HDAC11, HDAC4, HDAC5, HDAC7, HDGF, HDGFL3, HDLBP, HEBP2, HECW2, HEG1, HELZ, HELZ2, HERC3, HERC4,
HERPUD1, HERPUD2, HEXIM2, HEY2, HGH1, HGS, HGSNAT, HHAT, HHATL, HHEX, HIBADH, HIBCH, HIC1, HIF1A, HILPDA, HINT1, HIP1, HIP1R, HIPK1, HIPK3, HIRIP3, HIVEP1, HIVEP3, HK2, HLA-DMA,
HLA-DMB, HLCS, HM13, HMG20B, HMGA1, HMGA2, HMGB1, HMGCR, HMGCS1, HMGN4, HMSD, HMX2, HNRNPA0, HNRNPA2B1, HNRNPDL, HNRNPF, HNRNPL, HNRNPU, HOMER1, HOMER2, HOOK1, HOPX, HOXA10, HOXB3, HOXD10,
HOXD8, HPCAL1, HPF1, HPGD, HPN, HPS3, HRAS, HS1BP3, HS3ST1, HSD11B1, HSD17B6, HSD17B7, HSH2D, HSP90AA1, HSP90AB1, HSPA12A, HSPA1A, HSPA1B, HSPA2, HSPA4L, HSPB1, HSPBP1, HTT, HUS1, HYLS1,
HYOU1, IBTK, ICAM1, ICAM2, ICAM3, ICE1, ICOS, ID1, ID2, IDH1, IDH2, IDI1, IDNK, IER2, IER3, IFI16, IFI27L1, IFI30, IFI44, IFI44L, IFIH1, IFITM1, IFNGR1, IFRD1, IFT25,
IFT38, IGF1, IGF1R, IGF2BP2, IGF2BP3, IGFLR1, IGHV1-2, IGSF3, IGSF8, IGSF9B, IKBKB, IKBKE, IKZF1, IKZF2, IKZF3, IKZF4, IL10RA, IL10RB, IL11RA, IL12RB1, IL13, IL15, IL15RA, IL16, IL17RE,
IL18R1, IL18RAP, IL1R1, IL1RAP, IL1RN, IL21R, IL23A, IL23R, IL24, IL2RB, IL2RG, IL32, IL33R, IL36G, IL4I1, IL4R, IL5, IL6R, IL7R, IMPA2, INAVA, ING5, INHA, INKA2, INO80C,
INO80D, INO80E, INPP1, INPP4B, INPP5B, INPP5D, INSIG1, INSIG2, INSR, INTS1, INTS10, IPMK, IQCC, IQCK, IQGAP2, IQSEC1, IRAG2, IRAK3, IRF1, IRF2, IRF2BP2, IRF3, IRF5, IRF7, IRF8,
IRF9, IRS1, IRS2, ISG15, ISG20, ISL2, ISLR2, ISOC1, IST1, ITGA1, ITGA11, ITGA2, ITGA4, ITGA5, ITGA6, ITGAD, ITGAE, ITGAL, ITGAM, ITGAX, ITGB1BP1, ITGB2, ITGB3BP, ITGB7, ITGB8,
ITK, ITM2A, ITM2C, ITPK1, ITPKA, ITPKB, ITPR1, ITPR2, ITPR3, ITPRIP, ITSN2, IVNS1ABP, IZUMO4, JADE2, JAG1, JAK2, JAK3, JAML, JARID2, JAZF1, JKAMP, JMJD1C, JMJD6, JMJD7, JPH1,
JRKL, JUN, JUND, KARS1, KAT2B, KAT6A, KATNAL1, KATNAL2, KAZALD1, KAZN, KBTBD2, KCNA2, KCNAB2, KCNC3, KCNG3, KCNH8, KCNIP3, KCNK6, KCNMB4, KCNN1, KCNN3, KCNN4, KCNQ1, KCNQ2, KCNQ4,
KCNQ5, KCTD11, KCTD7, KDELR3, KDM1A, KDM2A, KDM2B, KDM5B, KDM6B, KEAP1, KHNYN, KHSRP, KIAA0040, KIAA0319L, KIAA0930, KIAA1191, KIAA1217, KIAA1614, KIAA1671, KIF18B, KIF19, KIF1B, KIF21A, KIF26B, KIF2A,
KIF7, KIFAP3, KIFC1, KIFC3, KIR3DX1, KLC1, KLC2, KLF10, KLF11, KLF13, KLHDC2, KLHL20, KLHL21, KLHL27, KLHL29, KLHL32, KLHL35, KLHL6, KLRD1, KLRG1, KLRK1, KMT5A, KMT5C, KNOP1, KPNA1,
KPNA3, KPNB1, KRABD2, KRABD4, KRAS, KRCC1, KRI1, KRIT1, KRT7, KRT73, KRT8, KRTAP16-1, KSR1, L3HYPDH, LACC1, LACTB, LAG3, LAIR1, LAMA2, LAMA3, LAMB3, LAMP3, LAP3, LAPTM5, LARP1B,
LASP1, LAT, LAT2, LATS2, LAX1, LAYN, LBHD1, LBR, LCK, LCN10, LCP1, LCP2, LDHA, LDHC, LDLRAD4, LDLRAP1, LEF1, LENG8, LEPR, LEPROT, LETM2, LFNG, LGALS1, LHPP, LIF,
LIMA1, LIMD1, LIMD2, LIME1, LIMK1, LIMK2, LIMS1, LIMS2, LIN54, LINC02694, LINC02961, LINS1, LIPA, LIPE, LIPT1, LITAF, LIX1L, LLGL2, LMAN1L, LMBR1, LMCD1, LMF1, LMNA, LMNB1, LMNTD2,
LMO7, LMTK3, LNP1, LNPEP, LNX2, LONRF3, LOXL3, LPAR2, LPAR5, LPCAT1, LPCAT4, LPIN2, LPP, LRATD2, LRFN4, LRIG1, LRP1, LRP10, LRP11, LRP8, LRRC1, LRRC32, LRRC41, LRRC47, LRRC56,
LRRC58, LRRC61, LRRC71, LRRC8C, LRRC8D, LRRCC1, LRRFIP2, LRRIQ3, LRSAM1, LSG1, LSM14B, LSM2, LSP1, LST1, LTA, LTB, LTB4R, LTBP3, LTBP4, LTC4S, LUZP1, LXN, LY6K, LY9, LYNX1,
LYPD5, LYPLAL1, LYST, LZIC, LZTFL1, LZTS1, LZTS2, M6PR, MACIR, MACO1, MACROD1, MAD1L1, MAFF, MAFG, MAGI3, MAIP1, MAK, MALT1, MAML2, MAML3, MAN1C1, MAN2B2, MAN2C1, MAOA, MAOB,
MAP1A, MAP1LC3B, MAP2K2, MAP2K3, MAP3K12, MAP3K14, MAP3K21, MAP3K4, MAP3K6, MAP3K8, MAP4K2, MAP7, MAP7D1, MAPK1, MAPK13, MAPK14, MAPK6, MAPK8IP3, MAPKAP1, MAPKAPK3, MAPKBP1, MAPRE2, MARCHF7, MARVELD1, MARVELD2,
MAST4, MAT2B, MATR3, MAVS, MAZ, MBD3, MBLAC2, MBTPS1, MC1R, MCAM, MCCC2, MCFD2, MCOLN3, MCUR1, MDH2, MDK, MDM2, MDP1, ME3, MEAF6, MEAK7, MED14, MED15, MED20, MED26,
MED7, MEF2A, MEF2C, MEGF9, MEIS2, MEMO1, MEPCE, MET, METRNL, METTL21A, METTL23, METTL27, METTL2A, METTL2B, METTL8, MFAP3L, MFGE8, MFHAS1, MFNG, MFSD1, MFSD11, MFSD12, MFSD2A, MGA, MGAT1,
MGAT3, MGAT4A, MGAT4B, MGAT5, MGP, MGST2, MGST3, MIA2, MIB1, MICAL1, MICAL2, MICOS10, MICOS10-NBL1, MIDN, MIF4GD, MINDY3, MINPP1, MIR1915HG, MISFA, MIX23, MKI67, MKLN1, MLEC, MLF2, MLKL,
MLLT10, MLLT6, MLST8, MLX, MLXIP, MMP9, MMS19, MNAT1, MND1, MNT, MOB3A, MOB4, MOGAT1, MORF4L1, MORN4, MOSPD3, MPC1, MPI, MPLKIP, MPP1, MPPE1, MPPED2, MPRIP, MPZL2, MRC2
